Curated Gene Ontology annotations of one organism
Evidence codes: EXP inferred from experiment

extracellular region (cellular component, GO:0005576)
- P0DM66 (Orally active insecticidal peptide): located in, EXP PMID:23894279
- K7N5K9 (U1-theraphotoxin-Sp1a): located in, EXP PMID:23894279

Organism: Selenotypus plumipes
